Cardiovascular signaling
Rattus norvegicus, Wikipathways, Enrichment Map gene sets

Identifier: WP590

Genes (31):
Erbb2, Stmn1, Rras2, Vav2, Col4a1, Wnt2, Mapk8, Pgf, Casp3, Col1a1, Thbs2, Hspb1, Pdgfra, Selenop, Egf, Col4a2, Vwf, Cfl1, Wnt2b, Arhgef7, Vegfd, Hspa1b, Col11a1, Akt1, Casp2,
Tnc, Map2k6, Wasf1, Capn6, Casp6, Col5a1
